# Ddx39b

Organism: Mus musculus
Source: miEAA, miRTarBase mature

microRNAs (2):
- mmu-miR-1298-5p
- mmu-miR-669b-5p
